# triacylglycerol lipase activity

Organism: Sus scrofa
Source: Gene Ontology annotations
Aspect: molecular function
Evidence codes: IBA biological aspect of ancestor; IDA direct assay; IEA electronic annotation; ISS sequence or structural similarity

Catalysis of the reaction: a triacylglycerol + H2O = a diacylglycerol + a fatty acid + H+.

Genes annotated directly (8):
- PNPLA4 (patatin like domain 4, phospholipase and triacylglycerol lipase): enables, IEA; IBA
- LPL (lipoprotein lipase): enables, IEA; ISS
- PNLIP (pancreatic lipase): enables, IEA; ISS
- PNPLA2 (patatin like phospholipase domain containing 2): enables, IEA; IBA
- PNLIPRP2 (pancreatic lipase related protein 2): enables, IDA PMID:23770034; IEA
- PNPLA3 (patatin like phospholipase domain containing 3): enables, IEA; IBA
- DDHD2 (DDHD domain containing 2): enables, IBA; IEA
- LIPE (lipase E, hormone sensitive type): enables, IBA; IEA; ISS

Genes annotated directly: enables, IEA (10):
CEL, LIPM, PNLIPRP3, LIPA, LIPG, LIPN, PLB1, DAGLB, LIPC, PNLIPRP1

Shown not to apply (1):
- ABHD5 (abhydrolase domain containing 5, lysophosphatidic acid acyltransferase): enables, ISS

Further genes annotated to more specific terms (1):
- DAGLA (diacylglycerol lipase alpha)

Identifier: GO:0004806
Synonyms: TAG activity; triglyceride lipase activity
Parent terms: is a lipase activity; is a carboxylic ester hydrolase activity
Child terms with annotated genes: lipoprotein lipase activity (8)
